Organism: Rattus norvegicus
Source: miEAA, GO Annotations indirect mature

microRNAs (2):
- rno-miR-7a-5p
- rno-miR-7b

microRNA set: NAD+-histone H2BS6 serine ADP-ribosyltransferase activity (GO:0140816)
